Cell type: Proliferating cells, Adipose
Species: Mus musculus
Database: singleCellBase
Papers: Stromal Cells Covering Omental Fat-Associated Lymphoid Clusters Trigger Formation of Neutrophil Aggregates to Capture Peritoneal Contaminants | TREM2 Modulation Remodels the Tumor Myeloid Landscape Enhancing Anti-PD-1 Immunotherapy
Tissue: Adipose

Markers, PMID 32294409 (3):
Top2a, Mki67, Pcna

Markers, PMID 32783918 (1):
- Mki67 (antigen identified by monoclonal antibody Ki 67)
